# abnormal decidualization

Organism: Mus musculus
Source: Mouse Genome Informatics, Mammalian Phenotype annotations of single-gene genotypes

atypical cellular and vascular changes occurring in the endometrium of the pregnant uterus just after the onset of blastocyst implantation; this process involves the proliferation and differentiation of the fibroblast-like endometrial stromal cells into large, polyploid decidual cells that eventually form the maternal component of the placenta; expected changes include the eosinophilic proliferation around arterioles after ovulation or progesterone action on endometrium which increases glandular epithelial secretion, stimulates glycogen accumulation in stromal cell cytoplasm, and promotes stromal vascularity (spiral arterioles) and edema

Genes whose perturbation gives this phenotype (18):
- Ash1l (ASH1 like histone lysine methyltransferase): Ash1l<Gt(AL0395)Wtsi>/Ash1l<Gt(AL0395)Wtsi> PMID:26333994
- Cbs (cystathionine beta-synthase): Cbs<tm1Unc>/Cbs<tm1Unc> PMID:22617046
- Dlgap5 (DLG associated protein 5): Dlgap5<tm1Tfts>/Dlgap5<tm1Tfts> PMID:18676373
- Fgfr2 (fibroblast growth factor receptor 2): Fgfr2<tm1Lni>/Fgfr2<tm1Lni> PMID:9560232
- Fkbp4 (FK506 binding protein 4): Fkbp4<tm1Shou>/Fkbp4<tm1Shou> PMID:16873445
- Greb1 (gene regulated by estrogen in breast cancer protein): Greb1<em1Rkom>/Greb1<em1Rkom> PMID:38431630
- Hmx3 (H6 homeobox 3): Hmx3<tm1Tlu>/Hmx3<tm1Tlu> PMID:9435283; Hmx3<tm2Tlu>/Hmx3<tm2Tlu> PMID:9435283
- Il11ra1 (interleukin 11 receptor subunit alpha 1): Il11ra1<tm1Gos>/Il11ra1<tm1Gos> PMID:9679067; Il11ra1<tm2Gos>/Il11ra1<tm2Gos> PMID:9679067; Il11ra1<tm1Gos>/Il11ra1<tm1Gos> PMID:15499555; 1 more
- Il15 (interleukin 15): Il15<tm1Imx>/Il15<tm1Imx> PMID:12816981
- Kdm3b (KDM3B lysine (K)-specific demethylase 3B): Kdm3b<tm1Jxu>/Kdm3b<tm1Jxu> PMID:25892958
- Ncoa1 (nuclear receptor coactivator 1): Ncoa1<tm1Bwo>/Ncoa1<tm1Bwo> PMID:9506940
- Pgr (progesterone receptor): Pgr<tm1Bwo>/Pgr<tm1Bwo> PMID:7557380; Pgr<tm1Omc>/Pgr<tm1Omc> PMID:10976068
- Prl8a2 (prolactin family 8, subfamily a, member 2): Prl8a2<tm1Soar>/Prl8a2<tm1Soar> PMID:17166917
- Prlr (prolactin receptor): Prlr<tm1Cnp>/Prlr<tm1Cnp> PMID:9009200
- Ptgs2 (prostaglandin-endoperoxide synthase 2): Ptgs2<tm1Jed>/Ptgs2<tm1Jed> PMID:9346237
- Src (src proto-oncogene, non-receptor tyrosine kinase): Src<tm1Sor>/Src<tm1Sor> PMID:16107610
- Tcf23 (transcription factor 23): Tcf23<em1Hoi>/Tcf23<em1Hoi> PMID:39014976
- Wnt6 (WNT family member 6): Wnt6<tm1Akis>/Wnt6<tm1Akis> PMID:23175771

Identifier: MP:0003845
Synonyms: abnormal decidual cell reaction; defective decidualization
Parent terms: is a abnormal placenta development; is a abnormal uterine environment
